# Tyrphostin 23

Organism: Homo sapiens
Source: DSigDB
Evidence: PubChem bioassay activity

Targets (21):
- ALDH1A1 (aldehyde dehydrogenase 1 family member A1): Potency 10.0 uM; Potency 11.2202 uM; Potency 22.3872 uM
- ALPL (alkaline phosphatase, biomineralization associated): IC50_Mean 9.97 uM
- BAZ2B (bromodomain adjacent to zinc finger domain 2B): Potency 79.4328 uM
- CYP1A2 (cytochrome P450 family 1 subfamily A member 2)
- CYP2C9 (cytochrome P450 family 2 subfamily C member 9): Potency 7.9433 uM
- CYP3A4 (cytochrome P450 family 3 subfamily A member 4): Potency 31.6228 uM
- EHMT2 (euchromatic histone lysine methyltransferase 2): Potency 8.4368 uM; Potency 8.9125 uM; Potency 35.4813 uM
- FEN1 (flap structure-specific endonuclease 1): Potency 18.8876 uM
- GFER (growth factor, augmenter of liver regeneration)
- GLS (glutaminase): Potency 0.3548 uM
- HPGD (15-hydroxyprostaglandin dehydrogenase): Potency 31.6228 uM; Potency 35.4813 uM
- HSP90AA1 (heat shock protein 90 alpha family class A member 1)
- JAK2 (Janus kinase 2): irf1 Inhibition [Ba/F3 cells] (IC50) 0.24 uM
- L3MBTL1 (L3MBTL histone methyl-lysine binding protein 1): Potency 22.3872 uM
- MAPT (microtubule associated protein tau): Potency 14.1254 uM
- NFKB1 (nuclear factor kappa B subunit 1): Potency 11.2202 uM
- POLH (DNA polymerase eta): Potency 7.9433 uM
- POLK (DNA polymerase kappa): Potency 11.2202 uM
- RGS4 (regulator of G protein signaling 4): Potency 18.8876 uM
- TDP1 (tyrosyl-DNA phosphodiesterase 1): Potency 18.8375 uM; Potency 21.136 uM
- VDR (vitamin D receptor): Potency 31.6228 uM; Potency 50.1187 uM
